# MCF7-breast

Organism: Homo sapiens
Source: Enrichr library Achilles fitness
Set type: genes whose shRNA knockdown changes the fitness of a cancer cell line more than in other lines
Resource: http://www.broadinstitute.org/achilles

Fitness increased (150):
- LZIC (leucine zipper and CTNNBIP1 domain containing)
- CCKBR (cholecystokinin B receptor)
- DUS2 (dihydrouridine synthase 2)
- STK35 (serine/threonine kinase 35)
- SRM (spermidine synthase)
- ADAM17 (ADAM metallopeptidase domain 17)
- PRG3 (proteoglycan 3, pro eosinophil major basic protein 2)
- A2ML1 (alpha-2-macroglobulin like 1)
- SCN11A (sodium voltage-gated channel alpha subunit 11)
- FFAR2 (free fatty acid receptor 2)
- CPA4 (carboxypeptidase A4)
- NUCKS1 (nuclear casein kinase and cyclin dependent kinase substrate 1)
- GIMAP5 (GTPase, IMAP family member 5)
- ANAPC2 (anaphase promoting complex subunit 2)
- ZNF211 (zinc finger protein 211)
- NR4A3 (nuclear receptor subfamily 4 group A member 3)
- EXOSC4 (exosome component 4)
- ANGPT2 (angiopoietin 2)
- BAG6 (BAG cochaperone 6)
- MED19 (mediator complex subunit 19)
- DDX27 (DEAD-box helicase 27)
- DUS3L (dihydrouridine synthase 3 like)
- EFCAB11 (EF-hand calcium binding domain 11)
- GLIS1 (GLIS family zinc finger 1)
- ONECUT1 (one cut homeobox 1)
- SFXN2 (sideroflexin 2)
- ZCCHC3 (zinc finger CCHC-type containing 3)
- LMO4 (LIM domain only 4)
- LYPLAL1 (lysophospholipase like 1)
- STRN (striatin)
- SLC4A1 (solute carrier family 4 member 1 (Diego blood group))
- MAD1L1 (mitotic arrest deficient 1 like 1)
- HTR2B (5-hydroxytryptamine receptor 2B)
- PSIP1 (PC4 and SRSF1 interacting protein 1)
- PLCZ1 (phospholipase C zeta 1)
- ESRRA (estrogen related receptor alpha)
- ZNF79 (zinc finger protein 79)
- DMRT3 (doublesex and mab-3 related transcription factor 3)
- GABRA3 (gamma-aminobutyric acid type A receptor subunit alpha3)
- AASDHPPT (aminoadipate-semialdehyde dehydrogenase-phosphopantetheinyl transferase)
- VPS13D (vacuolar protein sorting 13 homolog D)
- ATP2C1 (ATPase secretory pathway Ca2+ transporting 1)
- ACADL (acyl-CoA dehydrogenase long chain)
- GNA11 (G protein subunit alpha 11)
- GAB1 (GRB2 associated binding protein 1)
- ANXA7 (annexin A7)
- NFKBIA (NFKB inhibitor alpha)
- ROBO3 (roundabout guidance receptor 3)
- RGS1 (regulator of G protein signaling 1)
- HSDL2 (hydroxysteroid dehydrogenase like 2)
- TMPRSS13 (transmembrane serine protease 13)
- FURIN (furin, paired basic amino acid cleaving enzyme)
- RAB21 (RAB21, member RAS oncogene family)
- CDH3 (cadherin 3)
- PEBP1 (phosphatidylethanolamine binding protein 1)
- TAS2R45 (taste 2 receptor member 45)
- COMMD3-BMI1 (COMMD3-BMI1 readthrough)
- PARP8 (poly(ADP-ribose) polymerase family member 8)
- ZNF514 (zinc finger protein 514)
- BRWD1 (bromodomain and WD repeat domain containing 1)
- GAP43 (growth associated protein 43)
- PAWR (pro-apoptotic WT1 regulator)
- PABPN1 (poly(A) binding protein nuclear 1)
- YWHAQ (tyrosine 3-monooxygenase/tryptophan 5-monooxygenase activation protein theta)
- KCNJ4 (potassium inwardly rectifying channel subfamily J member 4)
- EFEMP1 (EGF-like fibulin extracellular matrix protein 1)
- NFIB (nuclear factor I B)
- KRT4 (keratin 4)
- ARPIN-AP3S2 (ARPIN-AP3S2 readthrough)
- NLRP3 (NLR family pyrin domain containing 3)
- MBOAT7 (membrane bound acylglycerophosphatidylinositol O-acyltransferase MBOAT7)
- ZNF84 (zinc finger protein 84)
- HLA-DRB5 (major histocompatibility complex, class II, DR beta 5)
- GIMAP1-GIMAP5 (GIMAP1-GIMAP5 readthrough)
- ELF1 (E74 like ETS transcription factor 1)
- IL22 (interleukin 22)
- OGG1 (8-oxoguanine DNA glycosylase)
- CCL25 (C-C motif chemokine ligand 25)
- RNASE8 (ribonuclease A family member 8)
- HMGB1 (high mobility group box 1)
- ZNF560 (zinc finger protein 560)
- ADPRHL1 (ADP-ribosylhydrolase like 1)
- RNF145 (ring finger protein 145)
- RAB31 (RAB31, member RAS oncogene family)
- BCR (BCR activator of RhoGEF and GTPase)
- VPS26A (VPS26 retromer complex component A)
- FGF21 (fibroblast growth factor 21)
- CYP26B1 (cytochrome P450 family 26 subfamily B member 1)
- PLCB3 (phospholipase C beta 3)
- SLITRK4 (SLIT and NTRK like family member 4)
- PON2 (paraoxonase 2)
- RGS17 (regulator of G protein signaling 17)
- SLC37A1 (solute carrier family 37 member 1)
- AGPAT3 (1-acylglycerol-3-phosphate O-acyltransferase 3)
- TCEA3 (transcription elongation factor A3)
- ALX4 (ALX homeobox 4)
- LSM1 (LSM1 homolog, mRNA degradation associated)
- TAS2R14 (taste 2 receptor member 14)
- MFHAS1 (multifunctional ROCO family signaling regulator 1)
- HLA-DQB2 (major histocompatibility complex, class II, DQ beta 2)
- BAZ2B (bromodomain adjacent to zinc finger domain 2B)
- MAP4K2 (mitogen-activated protein kinase kinase kinase kinase 2)
- SENP8 (SUMO peptidase family member, NEDD8 specific)
- RGL4 (ral guanine nucleotide dissociation stimulator like 4)
- OR56B1 (olfactory receptor family 56 subfamily B member 1)
- MAP3K8 (mitogen-activated protein kinase kinase kinase 8)
- RABEP1 (rabaptin, RAB GTPase binding effector protein 1)
- ZBTB22 (zinc finger and BTB domain containing 22)
- PHB1 (prohibitin 1)
- FUS (FUS DNA/RNA binding protein)
- SLC5A3 (solute carrier family 5 member 3)
- ARFGAP3 (ARF GTPase activating protein 3)
- IRF6 (interferon regulatory factor 6)
- DNAI7 (dynein axonemal intermediate chain 7)
- PIK3CG (phosphatidylinositol-4,5-bisphosphate 3-kinase catalytic subunit gamma)
- HIBADH (3-hydroxyisobutyrate dehydrogenase)
- SCAP (SREBF chaperone)
- ENPP3 (ectonucleotide pyrophosphatase/phosphodiesterase 3)
- SERPINA4 (serpin family A member 4)
- SOX10 (SRY-box transcription factor 10)
- INHBA (inhibin subunit beta A)
- STRADA (STE20 related adaptor alpha)
- PPP4R1 (protein phosphatase 4 regulatory subunit 1)
- MS4A8 (membrane spanning 4-domains A8)
- ZCCHC13 (zinc finger CCHC-type containing 13)
- BMI1 (BMI1 proto-oncogene, polycomb ring finger)
- SLC4A9 (solute carrier family 4 member 9)
- PREX1 (phosphatidylinositol-3,4,5-trisphosphate dependent Rac exchange factor 1)
- ZNF568 (zinc finger protein 568)
- CBR3 (carbonyl reductase 3)
- CARM1 (coactivator associated arginine methyltransferase 1)
- PPP2R2D (protein phosphatase 2 regulatory subunit Bdelta)
- CHD1 (chromodomain helicase DNA binding protein 1)
- SLC1A7 (solute carrier family 1 member 7)
- LARGE1 (LARGE xylosyl- and glucuronyltransferase 1)
- GPR107 (G protein-coupled receptor 107)
- ZNF174 (zinc finger protein 174)
- NGB (neuroglobin)
- RBP2 (retinol binding protein 2)
- CSF1 (colony stimulating factor 1)
- FBXO9 (F-box protein 9)
- AXL (AXL receptor tyrosine kinase)
- ANK1 (ankyrin 1)
- PHF1 (PHD finger protein 1)
- NEK2 (NIMA related kinase 2)
- ERCC6 (ERCC excision repair 6, chromatin remodeling factor)
- AGTRAP (angiotensin II receptor associated protein)
- OGFR (opioid growth factor receptor)
- SRP19 (signal recognition particle 19)
- VN1R5 (vomeronasal 1 receptor 5 (gene/pseudogene))

Fitness decreased (217):
ABCB7, ACCS, ACSM1, ACTB, ADGRE3, ADGRL2, ADORA1, ADSL, ALG12, AP1S3, ARHGEF19, ASNS, ATF4, ATP1A1, ATP5F1A, ATP5MF-PTCD1, ATP5PD, ATP5PO, ATR, BCLAF1, BRD8, CANX, CAPZB, CCR7, CCT6A,
CD3G, CDCA8, CDK4, CDK9, CELA1, CENPA, CHAF1A, CHRM4, CHST14, CIC, CLDN14, CNGA3, COPA, COX4I1, COX6A1, COX8A, CPA2, CSE1L, CSNK1A1, CTSD, CWC22, CYP2C9, D2HGDH, DCSTAMP, DDB1,
DDX18, DDX50, DEGS2, DHX30, DIO2, DIP2A, DLAT, DLG4, DNAJA3, DNASE1L2, DUX4L4, DUX4L7, ELAC2, ERBIN, ERP29, FDPS, FDPSP2, FNTA, FOXA1, FUBP1, GDF2, GGT3P, GPN3, GPR31, GPX1,
GRK7, GTF2F1, GTPBP3, H1-7, HBD, HCCS, HNRNPA0, HTRA4, IFNA13, IGF2R, IL1R1, ITGA2B, ITGA4, JDP2, KATNB1, KCTD10, KDM1A, KHSRP, KIF17, KRTAP10-5, LHX5, LOC390705, LOC442028, LOC647208, LOC731605,
LY75, MASTL, MDM4, METAP2, MIB2, MLC1, MNT, MORC3, MRPL38, MTA1, MYNN, NDUFA10, NDUFA9, NDUFB4, NDUFB6, NDUFB8, NDUFB9, NDUFS1, NDUFS7, NDUFV1, NDUFV2, NEUROG2, NFIC, NPHP4, NPTN,
NRAS, NUP155, NUP58, NUP93, NUP98, OGDH, OTX2, P3H1, PARP16, PCDHB9, PCDHGA10, PCSK6, PLA2G2A, PLCD3, PNPT1, POLR1C, POLR2F, POMGNT1, PPIA, PRKN, PRPF31, PRPF38A, PSMB3, PSMB7, PSMD11,
PSMD14, PSMD3, PTAFR, PTPN1, PXMP4, RAB43, RBBP4, RGS4, RHOB, RNASEH2A, RND3, RNF130, RNF149, RORA, RPAP1, RPE, RPL34, RPL5, RPS15, RPS18, RPS6, SAFB, SDS, SEMA5A, SET,
SF3A2, SFSWAP, SGCB, SLC39A13, SMARCA4, SMC2, SNRPB, SNRPD1, SOX14, SOX18, SPDEF, SRSF3, SSRP1, STX4, SUMO2, SYT9, TBX5, TFAP2C, TOMM40, TOPBP1, TPCN2, TRIM26, TRIM33, TRIP13, TRMT9B,
TTLL4, TUBGCP3, TUFT1, UBR5, UCN, UGGT1, UQCRC1, UQCRC2, UQCRQ, USP40, USP7, WNK1, ZNF420, ZNF496, ZNF497, ZNF513, ZNF800
